brush border assembly
Homo sapiens, Gene Ontology annotations

The aggregation, arrangement and bonding together of adjacent microvilli through the formation of Ca(2+)-dependent adhesion links between them, forming a brush border.

Identifier: GO:1904970
Synonyms: brush border formation
Parent terms: is a cellular component assembly
Child terms with annotated genes: intermicrovillar adhesion (2)
Aspect: biological process
Evidence codes: IBA biological aspect of ancestor; IDA direct assay; IEA electronic annotation; IMP mutant phenotype; IPI physical interaction; ISS sequence or structural similarity

Genes annotated directly (6):
- ANKS4B (ankyrin repeat and sterile alpha motif domain containing 4B): involved in, IMP PMID:26812018; IDA PMID:32209652; IEA; IBA
- CALML4 (calmodulin like 4): involved in, IDA PMID:32209652
- CDHR2 (cadherin related family member 2): involved in, IDA PMID:32209652
- CDHR5 (cadherin related family member 5): involved in, IDA PMID:32209652
- MYO7B (myosin VIIB): involved in, IPI with CDHR5 PMID:24725409; IDA PMID:32209652
- USH1C (USH1 protein network component harmonin): involved in, IMP PMID:24725409; IDA PMID:32209652; ISS; IEA
